Organism: Mus musculus (genes given as human orthologs)
Source: Harmonizome dataset Allen Brain Atlas Adult Mouse Brain Tissue Gene Expression Profiles
Set type: tissue
Association: gene-tissue associations by differential expression of gene across tissues
Measurement: gene expression by in situ hybridization

High expression (1232):
ELF2, ASB9, GHRL, MYSM1, GSTCD, ANAPC7, ZFP41, NEURL2, SNUPN, ZNF286A, GFOD2, DLGAP5, AKR1E2, SHC1, CLDN14, GJB3, TMEM8B, PCK2, ATF1, TRAF3IP2, BLOC1S1, RHOC, AGFG1, ACOT13, NANOS1,
MEPE, PYY, SLC29A1, PTP4A3, ZNF428, MED12L, OGG1, AGR3, SPON1, SYT8, TECTA, PGPEP1L, PRKCH, PAXX, AKAP7, BLOC1S5, STARD6, ATG4A, MS4A8, TDRD7, IL5RA, GGPS1, TM9SF1, ZNF423, YBEY,
VPS52, LBX1, HOXA4, FAM217B, MRPS28, ZMYND19, TOX, PCDHA11, PCDHA3, INPP5A, FBXL13, SMNDC1, OR52D1, CACNB2, HERC2, PHF13, CD3D, RBM27, SLC29A2, L1CAM, RRAD, TRAF4, CACNA1B, ADGRL3, C4orf50,
BMERB1, KCNIP4, KLF6, ILK, TEKT5, PEMT, TMPRSS11E, GPR153, TMEM179B, AGRN, MRPS7, PARD6B, BMAL1, LYSMD4, SLC39A8, SCGB1A1, SDHAF3, FLNB, UFL1, ZBTB10, PLXDC2, ESYT2, TRPM6, STAT4, LOC152586,
REST, FGL1, HEMGN, ZNF226, CCDC136, PIGV, AKR1C4, HACD4, AVPI1, SUCO, AGGF1, COL22A1, TSPEAR, PPARGC1A, TMEM258, MTX2, GUSB, CACNG4, ARHGAP6, SLC29A3, METTL8, POLA1, NDRG4, DCLRE1C, EQTN,
CHAF1B, GPC1, TMPO, CFAP95, ZNF407, PIK3C3, TSGA13, DPYS, CREG1, NAPB, UBR7, ITM2B, RASL11A, TMEM150A, SRSF9, NFATC3, IFNB1, MMP1, ELF1, NEU4, OXR1, MED11, SMAD1, FXYD7, TGFB1,
ITGA2, PCDHGB1, MEIOB, ZNF462, TLR1, ADGRA1, MAOB, PRDX4, TRPS1, GJD3, RGS11, SLITRK6, POLR1F, CDH24, MUC15, CRYL1, KEL, FGR, DDX28, SLF1, RAD50, GTF2IRD1, WDR47, HES1, NEB,
PPWD1, PLEKHH2, ADGRG6, UTS2, ARHGEF5, EGR4, OPRM1, CTLA4, NPEPL1, JAM2, ASPM, ATAD5, IFNLR1, GRK3, RREB1, PGK2, UBE2E3, EPB41L4B, SCAND1, SLC5A9, LYPD8, KCTD10, IL7, ARHGAP19, QPCTL,
CHRNB2, ZHX3, EIF6, POU2AF2, MARCO, SLC23A2, CEP55, PLK4, ANKRD34C, HRH3, ZDHHC18, ZNF689, DKK2, PROCR, KLF8, BANK1, CLMN, EXOC1, REM1, PTPN4, PRSS45P, ACSM2A, FZR1, SUFU, CLEC1B,
KCNK4, NTNG1, KLHL25, SH3BGRL, KCNS2, GABBR2, RAB3C, SLC1A5, POLR2F, GYS2, SNAP47, SLC24A3, GRID2IP, TSPAN32, HAAO, TTC5, IGSF5, OR10W1, ATP10A, TEX47, NINJ2, PGLYRP3, ADAM21, SLC6A7, GSTM3,
MOB3A, BBX, RIC1, NLRC3, SPOCK1, TGDS, BCL7C, OR13A1, CLK2, KCNC2, KDM4D, CCNC, GPAT2, ACVR2B, ARID5B, ZDHHC22, POLE, GLIPR2, FCER1A, ANGPTL3, CWH43, NMUR2, NKAPD1, MLST8, GPATCH8,
P2RY1, IYD, DEDD, CRYBB3, SNX7, EMP1, WRAP73, SPTAN1, PCDHA7, ABCC5, KRT84, SNX8, PMVK, XYLT2, CR1L, LTN1, ADH4, UNC80, HOOK1, MGAT5B, RGS16, WDR64, SUB1, STX3, AP2A1,
SOX2, UBQLNL, CLEC6A, VPS72, EML1, RBFOX1, INTS3, ETS1, UROS, LRIT2, ADPRHL1, GDPD5, PTPN3, PCDHA4, SHISA9, PHKA2, INPP4B, TLK2, MRGPRD, SUV39H2, LRRC71, ADARB1, MB21D2, ATOSB, TPO,
SLC26A1, CENPK, WDR4, PCDHA1, GALR2, MFSD1, AGBL3, PPP1R3D, MAGEE2, GBX1, XKR9, POLK, RUSC2, DDHD1, CCDC57, ALDH4A1, PAPPA2, OSBPL3, GPAA1, GCAT, NPFF, CRYZ, KLRD1, MARK4, GNGT1,
NCOA5, FGF23, LEF1, MTHFS, PTBP1, MYT1L, RHBG, ENDOU, TMEM220, AKAP13, UCHL1, PARD6A, OSBPL1A, ALPI, CLASP2, AVPR1A, STX11, GADL1, AGBL2, LOC100132146, SLC24A1, ATP11B, CHST10, ZNF865, ADRA2B,
SEPTIN10, PTPN14, FBXO42, CRAMP1, SNX31, GDF11, LIF, PAMR1, PLEKHG1, SPTBN1, SPSB3, MYCBP, BCL3, LRTM2, DDB2, PRKG2, GLT6D1, TAAR5, RAI14, BNC1, TFEB, CHAC1, TCF7L2, ACSL4, PTK6,
TOX3, KLHDC8A, GSS, NIN, CNTN3, SLC4A3, CAMK2D, COA3, ANKRD27, CEACAM20, HOXC6, TP53, RAP1GDS1, COL4A1, CTNNBIP1, ZNF804A, ADSS2, IL12A, CEP68, SYDE2, ROBO1, CLNK, KDM3B, MAP3K11, OR51D1,
LAMA4, RIMS3, EPS8L2, ZDHHC16, CTXN2, EPHA1, GRM1, ZNF565, TAF1, TIMP3, ZNF579, GABRA4, TTC14, FOXJ2, RCSD1, SNTB1, ZSWIM5, CRMP1, C16orf95, HDAC9, PDP2, BAK1, COL12A1, WDR38, CSPP1,
GLI1, POP4, BLVRB, LTO1, SGIP1, C1orf54, SPMAP1, RALYL, SH3KBP1, CALB1, ZNF569, NOXRED1, DYNC1LI1, GRM7, UCP2, RETREG1, CCR10, LY6G6D, TLCD2, OTOS, PPARD, FAH, C1orf210, MAMSTR, DOP1A,
STUM, DCTN2, MPDZ, OR2T8, POU5F2, MICAL3, FOXR1, WDR45, REPS2, SHISAL1, CYREN, CYB561D1, ANKRD6, HSD17B6, CAPN6, ITGBL1, ATP2A2, SLC13A2, HMMR, IFIT1, ZNF365, EPHB3, FBXO43, AMD1, ZNF658,
TM7SF2, COX19, HENMT1, SYP, SNX29, WDR25, MRPL37, CD300LF, DTL, LDHD, ENAM, RNF186, BRD7, GDF5, CNN2, SLC13A1, SPG7, UGT2A2, DPP10, OR1B1, MARCHF3, MYOCD, ADAMTSL2, FAM90A1, NHLRC3,
LAMP3, FRYL, CCDC146, QPRT, SART1, IGFBP5, NECAB1, IL36R, CHRNA4, PLCB4, SLC35B1, SCGB3A2, MCM3, MRGBP, CACNA1C, SLC22A15, FHDC1, SLC16A9, CEP152, WWC1, MIF4GD, TLR7, LRRC7, RAD1, TLN2,
GLB1L, MAK, CDKL5, CCDC116, VANGL1, ELMOD3, ALOX15, ACSL3, DPYSL5, RAPSN, LIMK1, GABRA3, SLC35A4, SZRD1, PBDC1, CSF3R, CFP, RIMS2, RDH14, MICAL2, FMC1, EIF2B3, DNAAF19, MEOX2, ARHGEF16,
PPP2R3A, GAPDH, GSC2, ACMSD, CHML, NTPCR, PTCHD3, HEXD, PEX2, AJUBA, RIOX2, RNF152, ANKRD23, SLC35E2B, KLK9, OR10Q1, SLC37A1, ABHD12B, FGF12, FGF5, TM7SF3, LMAN1L, GGNBP2, SHC3, ITGA8,
ENOX1, PRPF38A, NUDT14, TTC27, NR2F2, SERGEF, IL13RA2, TNNT1, ZMAT4, CYLD, RNASEK, ITGA5, CCT6B, MBOAT1, MAP3K12, C1D, BRF2, GNG2, NMNAT2, USF2, FAM185A, CRYBG1, KLHDC3, CWC22, MEIG1,
IL17D, FZD2, MCUB, RIMBP2, F11R, THSD7B, ADAM11, SNAPC3, PCDHB12, RPH3A, PDP1, CCDC27, SH2D6, LONP1, SEMA4C, CTNND1, TMEM150C, CRYBA2, DALRD3, PSMD8, PPP4R4, ALK, STMN1, MYEF2, KIF26B,
OR14J1, SCP2D1, SRPK3, B4GALT3, C9orf40, PLGRKT, ANKRD2, SERTM1, SNORC, RNF169, HPX, ARMC12, RAMP3, LLPH, PDIA2, NUDT2, PRPF4, ARHGAP4, PRSS21, RBM39, SLITRK3, MAP1B, STOX2, DAND5, COL24A1,
ORC2, ZDHHC17, DRC4, GNAO1, TSPAN4, ITGAE, ACSM5, ABHD16B, SMAD2, ATF4, POLR1H, GP1BB, EBI3, EPB41L4A, SHOX2, FFAR2, FRAS1, FZD7, GRB14, HEPACAM2, FAM227B, P2RY14, PRELID1, TSPAN33, WDR33,
CACNA1G, SPTA1, SH3BP4, KCNJ12, SLC17A6, TSPAN14, DOK2, PLXNC1, SLC17A8, ECT2, ARFGEF2, STARD10, AKR7A2, ERCC4, CBLN4, HINT2, APOA1, DDX50, RSRC1, ANKRD52, CCDC134, OVGP1, SAP18, PRR23A, CPNE7,
DCTN1, AXIN2, NEIL2, RHBDD1, WDFY4, LOC100505767, GPALPP1, SCEL, GPR4, LRRC15, KCNK16, SRPX2, KCTD14, CFAP157, SAMD5, MDC1, ZNF667, ANKRD65, CD36, ZMYND15, BRMS1L, SMTNL2, XIRP2, NTAQ1, TCOF1,
PRKCD, AFF1, F2R, ALX3, MSL3, SH3D19, CD300LB, CFAP74, CLK1, ANTKMT, IL33R, SOCS6, TDRD1, RNF6, VMO1, RFLNB, CNOT11, ZNF639, KPNA2, CFAP45, MMP20, SNX13, ZAP70, BTLA, SARS1,
KCNJ9, FCGR2B, TMEM131, KIF26A, EHBP1, FBXO17, SLC35E4, CD72, NT5DC3, ICA1L, SETBP1, AMOTL1, LRRC63, ANGPTL2, MCM8, ERICH3, TREM1, MYD88, LHFPL2, MSL1, CAPN10, CEACAM1, DSC2, GBX2, CTNNB1,
CREBBP, IFT70A, LAPTM5, ATF7, ZNF595, VAPB, PTH2R, MIER2, SEPTIN2, APIP, UQCC2, HAUS1, MAP3K21, SIRT4, PKMYT1, RUNX1, FTSJ3, RORB, DDIAS, RORA, CDC25C, DUS4L, OPN1LW, PCDHA10, VCL,
CRTC3, TENT5D, ZNF341, ADAM17, OR52I2, TDRD6, RNF212, SOX21, CLIP1, BICC1, GSC, PTF1A, ATXN7L3B, CYP21A2, PRDM1, SHE, FLOT1, NRIP3, ATG5, GSX1, CDAN1, SEC61G, RAB4A, C11orf91, DCT,
CSNK2A2, SNX6, PPP1R27, KATNA1, TPST1, PPM1A, GRK5, GOT2, ALDOB, NDUFS6, C1orf185, TMEM69, BLOC1S2, EHMT2, OTOP3, GJC1, ARHGAP28, CHD8, FAR2, FAM180A, ADAMTS15, FARP1, ARL3, C14orf180, IGF1,
LEFTY2, HPF1, GPR19, ATAD3A, CNGA4, RAC2, LYPD6, RBM4, GDF15, ATP13A5, PCDHA9, ARMC10, FFAR4, CCER1, NEDD8, SERPINB4, CACNA2D3, RUNX3, NDUFAF8, BRDT, MITF, NUP85, SLC12A3, ARHGAP29, DAGLA,
ACO1, SP4, ERO1B, NRN1L, CCDC175, CEP112, CYB561A3, SLAMF1, LRMDA, FJX1, FZD10, FAM53C, SPESP1, BOD1L1, TMEM164, SIGIRR, FABP3, PSMG1, SLC1A2, JAG1, SNX22, SEPTIN5, DSC1, ITPK1, SRGAP1,
GNL2, NAV2, UNC45A, SLFN12L, IAH1, TNFRSF10A, TEX264, CIMAP2, ALPK1, SPOUT1, GCC1, ADAM29, PRKCG, NFATC1, COLGALT1, CCR2, SACK1B, HELQ, CDCP2, WDR74, FGD3, TNN, MRPL9, FAM50A, TPH1,
TMOD3, CFI, PHF7, SIGLECL1, LOC102288414, BCL10, AVP, FOXD4, PLIN4, TSHR, ABCC4, MALL, GRM4, YY1, SLC13A5, EEIG1, TSG101, SIK3, VKORC1L1, PRORP, BARHL2, TBCK, PGAP1, PLPP7, OPN4,
TMEM41A, ARVCF, AFAP1, IPO9, CD274, PLAC8, ZC3H6, HCAR1, CASP4, HSCB, TMTC4, PCDHA5, AK2, RTL3, STK25, PANK1, EVI2B, MKNK2, CCL4, ATP6AP1, TM4SF20, RXFP1, DYNLT5, CIB3, PI4KA,
COQ4, BTBD6, KAT14, SPEN, SLC16A5, SLC10A7, NEK8, BTN2A2, ANXA10, GRM2, KCNMB1, TANC1, ARID5A, AK5, ATAT1, ABO, KLHL14, MON1B, CCNDBP1, RIC8A, PCSK9, ZCWPW1, STRC, PTH1R, MAU2,
TLX2, POPDC3, PLPP4, CCAR1, SLC16A13, ADH5, SGK2, FAM20C, NPHP3, NUP160, SOX13, FAP, APOL6, STAT2, SLC30A4, AHCTF1, UTP4, DEF8, PLCXD2, KIRREL3, CYYR1, SERPINA7, LYPLAL1, RBM19, NSMF,
ZNF726, UBP1, TRMT10C, NOS3, YWHAQ, LHFPL6, PRIM1, SCAF11, HIVEP3, TSPAN10, CORO2A, EIF4E2, IER3, NEK1, OXCT1, A4GALT, IFT57, TEKT3, BSN, CNR2, PCDHB5, SEL1L3, CD300LD, FKBP10, CRADD,
PLEKHA5, LRCOL1, RGMA, AP2A2, PRR18, CCDC81, LRRTM1, IRAG1, GPR15, PEAK1, ASTE1, CHKA, STMN2, SLC15A5, BARD1, CNTNAP4, VWA5B1, SRD5A1, GTF2H3, RPL21, RXFP2, TMEM229A, SH2D4B, IFNE, MVD,
POLR1D, PROX1, URM1, ACSF3, NDP, NRL, LTA4H, PPP2R5D, TMEFF2, MAPK1IP1L, ME1, RAB37, SERINC1, TARBP2, PTPRH, NFKBIL1, CNTRL, PPP6C, NVL, ITGA1, GDPD3, AMIGO3, VGLL1, SYT9, BIRC3,
HJV, EDNRA, ALDH3A1, BIRC6, ZSCAN26, CCDC125, OSBPL5, FAM174C, TRIP13, CYRIA, UTP14C, SLC7A7, CNTN4, PALM2AKAP2, SYNPO2L, DGKI, SH3GL3, CALHM5, FANCD2OS, SYT7, ANO6, IL10, SMTN, GABRG3, GALNT17,
HAUS6, POT1, OIT3, ARL4A, GDPD4, RBM45, SCAI, SLC39A12, GCKR, B4GALT5, PDCD1, SLC28A3, CRELD1, LLGL2, MOSPD2, CYTH2, KRT8, STAG3, PPIA, GPR12, TFPT, LY6G6C, UCN3, SFXN2, FGF7,
BSX, FRMPD4, FREY1, SEMA6B, GNG3, TUBB3, ZNF18, KCNA4, ZNF616, LARS2, OXSR1, STOML2, ZNF385A, THY1, NUDT18, AATF, ATOH8, RTF1, SLC71A2, USP53, PHACTR3, WRNIP1, GPR61, IL1RAP, BAZ2A,
IGSF1, NR2F1, CALCRL, GRID1, RGS7, ICAM1, TOB1, DNAJC13, LAD1, TBL1XR1, ZFAND6, UPK3B, TRIM40, YJU2, CDYL2, EVL, TBX10, SNAPC4, SACK1H, PAOX, AKAP1, CCDC25, USP40, IFITM3, IL18RAP,
TEKT4, ASB1, KLC1, TLR9, LPAR3, SENP2, ST14

Low expression (378):
XPOT, DPM2, DCHS1, TUBAL3, SLC7A14, NAPA, HERPUD2, HMGCL, ZBTB11, PRICKLE3, MRPS6, SPATA3, PADI3, YPEL5, ZNF672, POLDIP2, BMP3, TTC16, SLC30A8, SLC22A25, ARFRP1, LRRN4, MAPRE1, KCNS3, SF3B4,
ENPP2, TMEM120A, WDR27, C2orf80, GARIN5B, DLGAP2, PFKFB3, SNX17, SYDE1, LEFTY1, NKAP, RAPGEF5, SCG3, WDR73, DHDH, CDK2AP1, RCOR1, CNTF, KRT15, KLB, NUMA1, JAK1, LOC728763, NEIL3, GSTM5,
SYNE4, ELMOD1, ACSM3, TMEM135, AADACL4, ACP1, ENDOV, SLC4A7, UNC5A, CAMK2G, DHRS7, C1QTNF5, NUCB1, SLC6A15, SP6, FUNDC1, DPP3, MYO7A, KLF12, CFL1, SHPK, SLC16A2, LAMP5, TMEM14C, LXN,
CBY2, FBXW5, ABCB6, COX17, RAB34, ALKBH5, CYGB, MRPL24, HMOX1, TNK2, GTF2E2, SLC28A2, STON1, KLHL7, LAPTM4B, KRT25, CDC26, POP5, NLRP6, NFIB, MIEN1, AKAP14, GULP1, TOMM70, MFAP1,
NAAA, F2RL3, LZTFL1, GSE1, KCNIP1, HOXC13, GPT, LAMTOR1, KATNIP, ANKLE1, PAK6, COL23A1, CHST15, COQ10A, GZMH, SCP2, TRMT13, TFIP11, TPP1, BOLA3, CD8A, PLSCR5, STX12, CYP27B1, SLFNL1,
SMARCAL1, TSLIG3A, JAGN1, RASL11B, GORASP1, MDGA1, TSC22D2, TMEM205, FLNC, IKZF5, ST6GALNAC6, GNPDA1, TAAR6, NAALADL1, INSM2, ZNF282, LCK, POFUT1, PSKH1, PSMD12, MCL1, GADD45A, PHOSPHO1, EPB41L1, RAP1GAP2,
ZC3HAV1L, WDR62, LYSMD2, C8A, DIAPH1, BID, CCDC14, TFDP2, APOA4, GORAB, EIF1AX, DCPS, EIF3K, TMEM101, ONECUT2, SLC19A2, MBLAC2, RPTOR, ARMC3, RAB39A, NDUFA12, TMEM231, PNKD, PPIL6, KIFC1,
TRIM38, AHDC1, C1QBP, OXA1L, USPL1, VGLL4, CCR1, TAB1, SEPTIN6, CYB5D2, HAT1, TNKS2, THAP12, RSPO3, PRXL2C, VAV2, FAABTP, CIITA, ARHGAP15, MAX, SDCBP, CCDC80, PSMD1, BRPF1, C12orf43,
NDUFV1, TMEM178A, RNF157, OAZ2, RNF207, SLITRK4, VSIG4, ASB10, RSAD2, CDCP1, CLBA1, THOC2, LAYN, TAMM41, SRP14, CCDC106, IGFN1, NDUFA8, MCEE, TBX19, PBX2, LRRC58, SLC25A19, PSMD10, WDR70,
DCAF5, CCDC171, CLVS2, POLR3G, C2orf69, SLC7A6, NETO2, MARCHF10, CLIP4, PRMT9, PHLDA2, TP53BP2, LRRC73, MST1R, ZFYVE26, SF3B3, YRDC, SSBP2, ARL6IP1, SRGAP3, C16orf90, MAGI2, KLHL27, TIPE2, SLC52A2,
MRPS18C, POMT1, SCMH1, MBD3, PSENEN, CCDC126, RAX, DNAJB14, MEIOC, AFDN, LRRC26, SOCS5, PRR16, MMP23B, CDH9, GPR143, IPPK, SCFD2, FOXRED2, ZNF469, HBP1, PFKFB4, C1orf162, CSRP3, PTPRE,
C11orf86, RPS6KA2, SLC1A4, XKR6, PIGG, POLR2E, CNIH4, TMEM43, REN, ASIC1, GARIN2, ZNF174, SCRG1, OTUD6B, APOL2, LRRN4CL, HUS1, DIO3, COL6A1, TRA2A, CA13, ZC3HAV1, MOV10L1, ACKR1, RAPGEF4,
RPRM, RASA3, PSMB10, CYTH1, SNRNP27, SHLD2, RNF208, PDIA3, ADIPOR1, PHF6, HOGA1, PPIB, XPR1, ASF1B, LARP7, THRSP, PHACTR1, APLP1, TNFSF12, RNF167, ANO2, MRPL11, FAM78A, MIDN, HOXB5,
HDHD2, FAM217A, KRT76, NUP155, FGG, RBM46, SLC25A46, TMEM60, ZBTB25, TM4SF4, TRMT2B, NPPC, IAPP, SLC4A1, SMARCE1, ALKBH6, DMRT1, WDR18, ALG1, SIGMAR1, RAB2A, NUTF2, SPNS2, TIMM13, PSPH,
SEL1L, SGCA, LDHC, GHSR, TTBK1, RRAGB, H1-2, VARS2, RNASEH2A, USH1C, PDIA4, NEURL1, RBCK1, GAD1, AIF1L, HSPB1, SLC7A2, TRIM2, UBE2V1, FIGNL1, RUMY1, BLZF1, DENND3, SLC9A6, EMP2,
IGSF3, F9, IRF2BPL

Gene set: submedius thalamic nucleus
